Factor: IRF2 (interferon regulatory factor 2)
Organism: Homo sapiens
Source: GTRD 20.06 (part 2 of 5)
Method: at least one ChIP-seq meta-cluster of the factor in the promoter, -1000 to +100 bp from the transcription start site

Bound genes, continued:
TES, ENSG00000276116, ENSG00000254842, RP9P, METTL25B, CC2D2B, PSMB10, FAU, C11orf52, POU2F1, APOH, ALDH1L1-AS2, CCNI, MOGAT1, NDRG2, TMEM208, HSBP1L1, MIR3178, SLC22A31, NCEH1, CA5BP1, ZKSCAN8, CAMK1, NXT2, ENSG00000281501,
NACC1, MAT2A, KANSL1L, SMARCA2, PSMB8-AS1, ACTB, MIR3202-1, ENSG00000283321, STEAP2-AS1, CFAP20, DOCK4, GOLT1A, ZRANB3, LINC00853, FAM66C, SLCO4A1-AS1, NOAZFP, CEP20, MAGEA12, AL356310.1, KCNG3, EZH1, ENSG00000268889, DHX9, ENSG00000279865,
ENSG00000271849, ENSG00000248925, CD40, MRPL50, COL17A1, OVCA2, MIR5093, SOX9-AS1, PTBP1, NMD3, SEC61B, KPNA4, GPR6, RBM14-RBM4, FSBP, NOTUM, LINC01276, BRME1, MELK, TGFBR3, ARHGDIA, CREB3L4, TP53I11, DKKL1, ENSG00000256128,
KLHL25, ENSG00000251445, OGFOD3, LINC02331, SLC12A2-DT, SLC33A1, RBM7, SMOC1, TMC6, LRRC37A3, FHIT, TMEM220, TSC22D1, GDF5, AC015813.4, SMYD4, AL139424.1, NARF-AS2, RPL9P14, EIF4EBP3, ENSG00000273047, TSSK3, RPS21, ARHGEF17, DDIT4-AS1,
DNAJB6, ENSG00000254791, ARMC9, SUCLG2-DT, NUBPL, HDGFL2, SBDS, SGSM2, CAMLG, UNC50, MBL2, PDIA5, SYMPK, FAM76A, ENSG00000260899, PPRC1, GTF3C2, DNAJC5, RSL24D1, AC006116.9, TTC14-DT, NFKBIL1, HDAC2, DHCR24, ENSG00000266955,
EFHB, ENSG00000259132, RNU6-287P, MYL12A, PNPLA8, FHIP1A, ENSG00000225173, LRRC43, SAMD13, GATA6, GOSR2, CNEP1R1, SNX6, USP13, AP000347.2, ZNF776, ADA, INPP5F, PSD4, CCDC106, ENSG00000259409, ZBTB11-AS1, CCDC144NL, C19orf47, ENSG00000254027,
JAK2, FUBP1, CEP170, AL023806.1, IFNGR1, RFNG, SMC3, NOP58, MIR3678, STARD3, ENSG00000243491, BORCS8, DUSP11, MAD2L1BP, AP003472.2, TSHR, HPF1, ENSG00000238166, KDF1, TCIM, SP140, AC005696.1, DDIT4, CTNND1, C9orf72,
ITPKA, EMC1-AS1, TBC1D17, PTP4A3, AL358613.2, TRAP1, NR2F1-AS1, ENSG00000249740, TAPT1-AS1, PRODH2, DNAAF3, PNISR, AC016722.3, CLPB, BANF1, EXOSC4, TMEM209, FAM86EP, DNAJC10, METAP2, C5AR1, CIC, TBXAS1, RNU6-1, HK1,
SPAG1, UFL1, KLF15, FAH, RN7SL1, ABHD14A-ACY1, CASK, ENSG00000214646, C12orf76, GKAP1, TOB1-AS1, CYB5D2, KDM2B, TAF13, CHST11, TPTEP1, SMPDL3A, TTC4, QNG1, KBTBD6-DT, OGG1, ENSG00000255432, INO80B-WBP1, FAM21EP, PRH1,
HSD52, FADS1, CLK2, ENSG00000264116, ST3GAL5, LIN9, TRBV14, SYNGR4, TBL1XR1, ELMOD3, RAB23, FAM43A, DNM1L, DENND4B, GK5, KHSRP, RAB8A, AIP, GPER1, DNAI1, SLC25A21, EPCAM, LCK, LEKR1, HSPB9,
ZNF250, PNPT1, RASAL2, ZNFX1, FSIP2, DYNC2LI1, JTB-DT, SWAP70, VCPIP1, PROSER2-AS1, ZNF232, ENSG00000224311, MT1F, BAG1, TBK1, TRIM59-IFT80, BCAR1, FAM3B, ENSG00000260420, CDK7, DDX27, ZNF460-AS1, TRIM5, TOR1AIP1, DHFR2,
RABGGTB, MRPS18A, MAF1, SNORA48, CMPK1, LMO7, SERPINA12, OIP5, SYNJ2BP, BLTP1, TM9SF1, TSPAN3, TRIM74, RNASEK, RNU5E-6P, FGF9, LSP1P4, ENSG00000263620, PTAFR, PTPRK, ENSG00000273171, IFFO2, TMEM265, CCNG2, ATOSB,
AC004069.1, EZR, CITED2, ZBTB33, ENSG00000256594, MECR, AL136115.1, SPATA6L, SNRPA1, TIPIN, EPB41L4B, MCM3AP-AS1, WFDC3, NBR2, AC067751.1, P3H1, KAZALD1, RAD54L, DGKG, PPFIBP2, NHP2, LINC03018, ASXL1, MATCAP2, ACOT2,
ZNF30, ENSG00000248161, RRAGC-DT, MYO7A, LINC01962, CSE1L, EXOSC2, PGD, ZNF175, CRLS1, ACAD8, METAP1D, TMEM102, ARID1B, SNORD58B, SCGB1C2, RNF113A, EPOR, ITM2C, LLGL1, ZNF28, RNF227, DDX5, PRKCD, ADIPOR1,
STOML1, NOL8, RABGAP1, RBM42, ACP3, UBXN10, MFN1, COX14, RGP1, IGHVII-44-2, DENND3, ZFAND6, PSMD4, ENSG00000261029, SLC37A4, ZC3HC1, RCOR3, USP12, AL355870.1, WDR35-DT, MAML3, BORCS5, CLIC1, RNU5A-8P, PGM2,
SNAI3-AS1, ENSG00000253653, ST6GAL1, WRAP73, MAP3K5, CDK13, ODF2L, MDH1B, ZNF525, FIBP, H1-2, ENSG00000260274, MIR4716, ENSG00000234690, CCDC146, NLE1, CKLF, TEX30, ENSG00000267475, RABAC1, NCOA6, NES, LOC101928844, FAM86JP, TMEM216,
STX12, SDR39U1, CHTOP, ACADS, BCL2L1, TAF9B, ENSG00000233825, NELFA, COL22A1, MEIS1, ACSL6, ARNT, REX1BD, VTA1, MATR3, ALKBH2, AC026191.1, UTP15, VIRMA-DT, CACTIN, DRAP1, ENKUR, RNF19B, COX7B, DTD2,
FGD6, DUSP28, GPATCH4, AC090826.2, DXO, C12orf60, SNORD53B, MYLK, KBTBD4, ENSG00000251079, CUL2, TXN2, NUDT8, RNU1-38P, TXNDC12, ELOVL1, CTDSPL, LRRC46, GAMT, SSTR5, TMEM11-DT, CFAP52, WARS2-AS1, PTP4A2, FTSJ3,
AP003419.2, IKBKG, ENSG00000238085, TCEAL1, HSPA1A, CBX7, LINC00485, CRACDL, C16orf46, C5, TPRA1, IPO9, CRYGS, SNHG16, CWC22, SERPINF1, MCFD2, METTL14, ZBED11, RANGAP1, DENND1C, POLR2K, PSD3, SLC12A8, ACAA1,
TTC41P, REXO2, ZNF286B, TOMM20, ENSG00000235308, AP2B1, TREX1, SIRT2, EIF3B, ENSG00000227775, C7orf25, PURB, B3GALNT1, CLIP1, ENSG00000213297, ATF3, PSMC5, REXO5, RBM12B, IFNL1, ENSG00000227038, ENSG00000259641, SETD9, ENSG00000203546, ENSG00000255585,
ENSG00000256591, PCLAF, EIF4H, PHB2, SRSF5, TSEN34, IMMT, ZNG1E, ENSG00000258446, RAET1K, ARHGEF16, SF3A1, AC062015.1, TAT-AS1, NUP93-DT, COX8A, LRP11, ENSG00000230832, WDR33, SYNCRIP, ENSG00000261071, ENSG00000260430, PMS2CL, SRSF6, TMEM165,
CLN6, ENSG00000229666, CFAP263, ABHD4, DGKH, NIPSNAP2, CHCHD7, MTERF2, BCL2L13, DCLRE1B, COPE, ANO3, SNRNP25, ENSG00000228624, PRPF39, ENSG00000248503, MAP4K1, RPS15A, AL160291.1, LINC02323, AF124730.1, VCF1, ENSG00000243024, GPR35, SLC38A10,
HERC3, B4GALT5, ZFR, BAZ2A, DNAAF5, ENSG00000279407, LTBP3, VMAC, STAG3L5P, FANCD2, AHSA1, AC093904.1, SERPIND1, CENPM, COPB2-DT, ENSG00000279601, ENSG00000233255, AC010547.2, ELOA, RPS5, SESN2, FBXW12, C5orf47, TEDC1, ING4,
PHF20L1, LONRF3, UXS1, SNORD46, ENSG00000225511, NCOA2, CFAP53, RBBP4, PRELID2, TMEM167B, C1S, ZFAS1, PLEKHO2, MRPL21, RABGAP1L-DT, CDKN3, PANK2, SLC19A1, SEMA3B, VARS2, AKT1S1, ENSG00000281938, INIP, ENSG00000181135, HSPA2-AS1,
MIR760, TIMM50, ENSG00000267261, ENSG00000255401, HMOX2, STK40, HSD17B6, ANXA11, SP4, DDX41, RPL36AL, ENSG00000260342, NFE2L2, C6orf132, AIFM2, ENSG00000272896, VPS26C, VPS33B, UBQLN4, PALB2, TPT1, INTS2, SPIN2B, ELOVL7, ZNF778-DT,
ENSG00000235035, AGPS-DT, ZFP1, ZNF207, AGT, RNF114, ENSG00000244167, ALDH4A1, ZMAT1, AC105429.1, ENSG00000253720, RAPH1, RPRD1B, AC087521.1, UBE2E3, ZNF696, TTC7A, RFPL2, LRRC8C, KLF11, ERCC6L2-AS1, MKRN1, ENSG00000279068, PRDX5, SH3TC1,
RPL30, ZBTB1, ELOC, CDYL2, ENSG00000267858, AC116036.2, RFESD, IFRD1, TADA2A, TAFA2, ENSG00000267110, MED26, PEX3, ABCC11, ENSG00000223725, ENSG00000254860, UBE2I, ENSG00000263307, ODAD1, H1-10, SNRPF-DT, CERS3, RILP, UBXN1, INCA1,
CCP110, TRAF3IP2-AS1, TSC1, ZNF106, CIMIP5, HS3ST5, ENSG00000271049, TAF3, NR2C2AP, H2AC6, TXNIP, COPS6, ACE2-DT, GOLGA4, RBBP7, RCC2, TCF3, ENSG00000228288, METTL16, DLG1, EXOC4, SLC39A9, RPP14, MRPL27, OST4,
SDHAF3, CHMP7, CXorf38, IGDCC4, FAM114A1, MTCL2, ENSG00000272752, ADAM11, IKZF5, GMPR2, SEC23A-AS1, ARHGAP11A, ZNF687-AS1, KALRN, TNFRSF10A-DT, ZCRB1, BZW2, MARCHF6, S100A16, AC007250.1, UNC13A, FAABTP, NOL7, ZNF76, ENSG00000264545,
ZBTB4, UBAP2L, TYK2, TMEM38A, RPS4Y1, TCP11L1, LRRC8E, TTC8, SEC63, FLAD1, ENSG00000231856, CSDE1, RPS12, TESC, PNPLA4, RAB6A, CRABP2, UBE3D, PAF1, DPYSL2, RELT, SASH1, ENSG00000275645, ENSG00000272410, LINC01914,
POPDC1, STRN3, CDC40, ARMC5, ASCC1, RPLP0P12, TMEM230, PHLDA1, ZNF317, ENSG00000283563, ENSG00000273497, GRAMD4, SENP6, ZNF747-DT, LINC00898, CCNO, AL691482.3, COX20, FAM174C, ENSG00000279742, TM9SF4, NRIP3, ENSG00000273537, RNF215, PUDP,
MTLN, AC073957.1, SPPL3, AC051619.8, TAB1, SPACA6, TMED7, LRRCC1, ERICH6, MIR4531, F2, AC108868.2, ATL1, AC138393.3, CRAT, AMZ2P1, CFAP97, CIMIP2C, MRPL44, CYB561A3, ENSG00000234509, RAB20, AP001453.1, GULP1, AC078846.1,
CCT8, LINC01770, GFOD1, FBXO31, ERF, MYO15A, GOLGA1, AC010319.3, ZNF550, LINC02739, LRRFIP2, ZNF493, MAPK8IP3, LOC400622, RTP4, CROCCP2, BTNL9, RNU1-1, PIPOX, SOX2-OT, FAM168A, MDGA1, AC243585.2, SORBS3, ARFRP1,
CIDEC, RAB27A, ENSG00000271495, FBXL4, RHOT1, ZNF143, ATAD2, BCAS4, SLC19A2, ANXA4, SYCP2, ESCO2, BBOF1, DENND2D, EPC1-AS1, AL162386.2, CCT3, TWF1, ENSG00000280040, CCDC85A, NUP205, PRKAG1, C6orf52, RNF187, LAMA2,
INTS12, ZDHHC17, SUPT3H, PCSK4, ZC3H18, PSEN1, GPX3, AP000781.1, POLE2, FAM169A, NOP56, ZSWIM9, IFI44L, PRRC2C, UBAP1, ADGRA3, LINC02324, RPS11, EMSY-DT, ENSG00000227589, CDNF, LMTK3, MRPS18B, SPCS3-AS1, CKAP5,
C12orf57, CORO1B, LRR1, LINC02018, AL161669.1, EPC1, RAVER2, ITGB1-DT, AC026471.4, DTWD1, AC103564.1, TASOR, PIH1D2, FBXO11, AC013549.3, ATP6V1B2, UQCC2, DIPK1A, PPP1R12B, AC068790.6, MST1L, RPA2, GATA3, RHOC, SEPSECS,
GNPTAB, CEBPB, H4C5, FAM3C, ENSG00000260475, CPSF2, TRPC7, AC068675.1, TM4SF1, CACNB3, PDE1B, COX10-DT, CELSR2, AMD1, PLA2G15, PHF1, THPO, PCMTD1, RTRAF, ADCK5, AHCYL1, KCNH6, AP001269.4, KDM7A, MESD,
ADAR, CHD2, VKORC1, ARFGEF1, SPAG4, WDFY3-AS2, CST3, NUP88, ERCC3, YY1AP1, CCNT1, GGT1, ENSG00000280571, ENSG00000237193, PRLR, NKTR, MDH1, SLC38A11, LINC01144, THEM4, NGLY1, KCTD5, H2BC8, ZNF585B, ZNF37BP,
SETDB1, MCRIP2, ENSG00000224897, PCBD2, ALG3, COMMD4, CENPS, TBCC, GPN2, RPL6, CHEK2, AC008440.3, TMED4, GPHN, MIR4515, PABPC1L, UBAC2-AS1, ERBIN, SF3B4, H3C6, FN1, ACSF3, ENSG00000166272, FO704657.1, ALB,
LSM5, PLK1, NEDD4L, GSDMB, TIPE1, TMOD3, NMT1, ZNF426-DT, ADPGK-AS1, AC009961.1, ENSG00000257379, RPL36A-HNRNPH2, CCT6P1, CISH, DCUN1D1, ANAPC10, UCHL3, OSBPL9, MIR4437, EXTL1, TIMM44, LYSMD1, ENSG00000262772, TMEM14B-DT, ZNF225-AS1,
ZNF234, AC008897.2, OXR1, AL512380.2, SPDL1, POMT2, NUS1, SLC35B4, ZNF417, ZNF205, FBXO17, TASOR2, ATP8B2, AC008572.1, CCDC157, ADAM22, CMC1, LOC124900372, MIX23, NAT1, ARSK, OXTR, ENSG00000279708, EBNA1BP2, LOC122526780,
GHRHR, FIZ1, ZBED5-AS1, ENSG00000237601, ENSG00000255517, HEG1, TINAGL1, ZC3H12A, C3orf86P, PIK3C3, KDM5B, ENSG00000185168, RNU6-8, SCAP, C1orf122, ACAD10, SLC2A9-AS1, GOLGA3, PNMA1, BMP1, AC087190.2, MIR449C, ARL15, PLCXD1, ST3GAL6,
ITGB8, TRIQK, SYNE4, CEP192, KHDRBS3, EPO, CCDC82, AC025283.2, AC005332.4, ENSG00000249141, GRIP2, SMPD4, ATPSCKMT, ENSG00000258957, TACR1-AS1, SLC7A9, DPYD, AZI2, ENSG00000283299, LARP4, RNASEL, GTF2A2, NUMA1, GALNT10, EMX1,
PHAX, TMEM67, IPO7, FLT3LG, CALM3, AIDA, TOP6BL, SHFL, LOC100422399, INO80E, TUT7, LTA4H, MPZL1, PEX6, RNF10, TYMS, MIMS1, RAB1A, CDYL-AS1, CCDC107, BCKDK, RAB12, RAB32, ELP2, SLC37A2,
PRXL2A, PFDN6, PLAGL2, ACTR3B, ADAT3, MORC3, SAMD9L, FAM20C, GALK2, SVOP, LOC105371083, SH3D19, FASTKD1, EXOC1, MCPH1-DT, KLRG1, KIRREL3, WSB2, GDF9, RAB31, PPP2CA, PSMC2, MOSPD1, NLRC4, CUL5,
ALPK2, SUN1, WDR7, ABCC4, UGT2A3, EAF1, ZNF277, SERPINI1, MTG1, CCNK, TRAF2, ZNF559, UBE2E1, MVK, RAD18, NOXA1, CFAP97P1, PDK3, UCP2, ITSN1, SNX14, TGS1, TJP2, ENSG00000226803, APOBEC3C,
LRRC42, MED28, RN7SL30P, DSP, SHQ1, CHMP1A, ECHDC2, ENSG00000176933, EIF5B, CPSF7, ENSG00000238221, SOCS3, ATG2A, ENSG00000215483, HLA-C, PEX12, CDC25B, ENSG00000215296, ENSG00000274874, PLEKHM1, ANKRD49, ENSG00000240063, RBM28, HAUS5-DT, KATNA1,
LINC01820, IFITM3P2, TCERG1, MIR3124, PABPN1, ENSG00000278144, AACS, MICOS10-DT, C2orf15, CFAP61, KYNU, RNF138, ENSG00000277511, MIR5197, AC007655.1, SFTA1P, SZT2, PATL2, ESRRA, ENSG00000270344, ENSG00000214347, ATF7IP, ITGB1BP1, KLHL26, CSTF3,
TIGD5, FAM171A2, CDK5RAP3, ATP5MJ, ENSG00000236153, DOK1, PLXNC1, PDZD9, CDR2, ZNF554, KMT2E, DLGAP4, CFAP99, LRGUK, LOC729732, LOC102724023, LRCH1, PAM, ARHGAP22, ARFGEF2, CYLD-AS1, ATP23, CREBL2, ZNF22-AS1, AP3D1,
SIPA1L3, TMPRSS3, FBXO45, MAPK10, FIG4, HTR5A, LINC01305, AC091979.2, STIL, AZIN2, ENSG00000259003, NOS1AP, TTC5, DEPDC7, PWP2, SART1, ZNF692, CS, MINDY1, NPTX1, CPT1B, ANP32E, AKAP2, N4BP2L2, PCNX3,
MTUS1-DT, SLC39A5, TBX3, EMC2, STEAP1, AJ009632.2, MIR345, ZNF548, ZCCHC10, ZRANB2, RPS2, NCOR2, ENSG00000263884, ISG15, DIP2B, RNU4-1, AC108752.1, OSER1-DT, C1QBP, MORN5, PHLDB1, RNVU1-2, TTLL12, GTF2IP12, POC1B-GALNT4,
CNPY2, GIPC1, LCORL, SLC6A8, ZDHHC7, ENSG00000261348, MHENCR, DGAT1, EP300-AS1, ENSG00000224666, GPR107, TNFSF13B, POU2AF1, H4C16, AL158835.2, MRPL1, CCSAP, ENSG00000267144, USP1, HDAC10, AC068389.2, PCDH15, PDHA1, SCAF1, Y_RNA,
AC245052.1, CDC26, HINT1, ZNF41, MDH2, ENSG00000232098, ARHGAP4, PDAP1, SERPINB6, HS1BP3-IT1, MRPL51, CHRNB1, ENSG00000213946, UBR5, BDNF-AS, CXCL12, MIR3926-2, ENSG00000280057, SRP72, HEATR5A, ZSWIM7, RASSF5, IQCB1, YME1L1, WBP4,
ANAPC15, GTPBP4, PANO1, AC099509.2, SRRM2, FBXO32, MYORG, AC026202.3, ETAA1, ENSG00000230910, CYSTM1, GPATCH8, CYP24A1, PTPN23-DT, RPS26, SHC1, RUSF1, CTSD, C22orf46P, ANKRD16, PPARGC1B, KIZ, MIR1538, RPS19, NMRAL1,
C19orf12, NHLRC2, ENSG00000120709, RNU2-63P, ACTL6A, LINC01806, APLP2, AQP7, SNRNP27, HMGCL, NDUFB2-AS1, PDE5A, PURPL, CTTN, PHKG1, USP27X, NOP16, RPP38, ZNF875, ST13, AREG, SLC12A6, CDC42BPA, ATE1, SNAP47,
SCARB1, ITPR1-DT, AC005256.1, MTIF2, MYCBP2, EXTL2, FBXO34, RBBP8, BCRP8, SSR2, H3-3A, AC009570.1, CFAP96, PPP5C, RNA5SP397, RORC, ANKEF1, AC254633.1, TAF15, FRG1BP, ENSG00000226386, AKAP3, APOLD1, LAMP3, CHMP3,
AL732314.6, TDP2, FAT1, ACVR2B, EGOT, ITGA3, ENSG00000283549, DRC12, GPR155, ERGIC3, SLC25A22, LINC01635, WDR4, PPAN, LOC101929488, CALB1, FANCE, PITRM1, TUBGCP5, SUGT1, LINC03009, AC009812.1, ENSG00000259425, ENSG00000273004, PABPC4,
JKAMP, TXNDC11, BICRAL, CCDC102B, LOC158434, AL022157.1, MAGT1, IL3RA, SMC6, DNTTIP2, IFIT1, SLC52A2, LOC100996660, ZNF184, USP21, POLR2J, IL18R1, ZNF432, ENSG00000270177, RSPRY1, TMEM135, FRS2, TPGS1, FHIP2A, AOC4P,
RHOBTB3, ADAT2, PTPN2, IDH1, MIR548AQ, CNIH3, TIMM8B, LBHD1, MIRLET7IHG, MARVELD2, HSD3B7, AGFG1, ZNF775, PNRC2, ELP1, ENSG00000230658, MIR210HG, RRN3, ENSG00000230310, ARHGAP29, AUP1, SFN, RNF43, PCMT1, HSP90B1,
SLC1A5, AC004839.2, ACOX1, SLC6A4, ZNF627, PRORP, RIOK2, SUCO, LOC124909425, GBP1P1, ENSG00000235237, TANK, KLHL12, DGAT2, C11orf68, THAP10, PSMB3, ENSG00000226973, ZBTB5, PCGF1, GINS4, CIITA, LSM4, CARD19, ASIC4,
AOX1, ZNF688, FAM47E, AFTPH, ZNF575, STAU2, ZNF789, CAPN1, ATL2, SRP54, ENSG00000270504, BORCS7, LINC01623, AATBC, TM2D2, MYO19, PDE9A, ENSG00000224988, WT1-AS, AL008638.6, PFKFB2, CKMT2-AS1, MRPL24, GIN1, ENSG00000258728,
BCO2, ALOX12B, LOXHD1, FAM20B, RORA-AS1, BHLHE40-AS1, ZMAT2, LINC02259, ENSG00000279925, HMGN3, PLIN2, LOC124904411, HDAC1, AL139807.1, TTC17, TOR1A, NUDCD3, SNTB2, MPIG6B, AGO2, KCTD6, TRMT61B, PIP4P1, NEMP2, CRTC3-AS1,
ENSG00000253133, AC005288.1, SPG11, AC073263.2, SOCS5, HIBADH, MRPL17, ELOVL3, RCOR2, NRP1, AC064836.3, NAV1, ZNF483, CFI, SLFN12, AC092295.1, WDPCP, ENSG00000259720, AC018926.2, LGMN, LOC124900192, FSD1, EIF4ENIF1, ZC4H2, TCF7L2,
C11orf65, GPRC5C, INPP4A, ACTR3C, EXOC5, ENSG00000283352, AJUBA, RPL4P6, PSMF1, RAB1B, DPY19L4, CSE1L-DT, HMOX1, CSKMT, PTGES3L, AC008686.1, ENSG00000279631, SRSF11, BUD23, C1orf198, SMARCA5, SH3BP2, RPS19BP1, CCDC125, WDR5B,
TLE3, LINC02984, ID1, NET1, C15orf61, HAUS2, ENSG00000230918, ATRN, DNAJC17, ENSG00000272869, EFNA1, ATIC, LASP1, C2CD2L, NR2F2, ZNF527, ENSG00000279533, DCAF5, VILL, CIDEB, NEDD1, TXLNG, SEMA3D, SRRM5, AL390195.1,
FNTA, KIF3B, MASP1, GLTC1, KAT14, PKD2, HACD1, EIF2B3, ZNF74, MIR378H, MBTPS2, DHX57, ASXL2, AL135905.1, SPOCK2, AMPH, CKS1B, AL450468.2, IRF2-DT, JADE1, TMX2-CTNND1, TBC1D8B, AC010319.5, GOPC, RBX1,
CD99P1, GPX1, CEACAM16-AS1, KRABD5, LZTS2, EBAG9, UMPS, RNASE4, ENSG00000228782, SLC44A4, BIVM, MRPL36, NT5E, PSMG2, R3HDML-AS1, THRAP3, HUWE1, LOC124904048, ENSG00000268744, ENSG00000232445, IFITM3, LRIG3-DT, LOX, WTIP, NAF1,
RN7SL2, SETD1B, TSSK6, RHCE, RBM4, HPS3, ENSG00000262587, ENSG00000272994, GPBP1, GOSR1, LINC01101, NDUFA12, ZNF433, ORMDL1, BMS1, TNNT2, SF3A3, TOGARAM1, AC010327.5, SBDSP1, SRBD1, YDJC, LAX1, PSENEN, MAP3K2-DT,
ENSG00000274259, AC026458.2, CFAP276, CD27-AS1, ZNF584, ENSG00000235042, PHIP, MUTYH, TRAPPC8, TATDN3, FSAF1, KDELR1, POPDC1-AS1, AC079305.1, SLC39A3, ABHD3, NPTN, TOMM70, IL15RA, FAM120B, COP1, ENSG00000178636, IPO11, ATF5, MPHOSPH9,
ENSG00000255073, RBM12B-DT, CRAMP1, GRWD1, ENSG00000167807, MOSPD2, FAM86KP, AC136475.4, ENSG00000271980, FZR1, AC127024.3, EMG1-1, RRBP1, RPL32, TTI2, ZFYVE9, RARS2, TMEM154, RLIG1, SMAD5, RSRP1, ZFYVE26, AP004609.3, LOC124900322, ADNP,
EIF4G3, HDGF, CLSTN1, SRPK2P1, SNORD42B, AAR2, ENSG00000265342, ENSG00000279613, MIR3193, WDR3, ENSG00000270876, HOXB5, ENSG00000252139, LOC124903031, LINC01143, CINP, TRIM38, ENSG00000139323, ENSG00000251151, GSTM2, SEPTIN7P9, SREK1IP1, F12, GPR37L1, RSPH1,
SCFD1, RNU6-1180P, DAZAP1, ITGB5, ZDHHC9, PDE6D, NPPA-AS1, CCNQ, TERC, RFC1, TAOK3, CCDC121, PATZ1, BTG3, TNFSF12, PPIB, GDPD1, GALT, B4GAT1-DT, DUSP12, ACOT6, CDKN2C, PFKP, CYB5A, MARCKS,
ATXN7L2, TSACC, FAM86B3P, HLTF-AS1, LOC101928053, LRRC71, USF1, BNIP1, VPS51, NUP42, EXT2, AP3B2, YWHAE, FAM27C, TMEM150A, CXXC5, FBXL19-AS1, ANKRD20A3P, PGBD5, HLA-DMA, RPS25, PSMA2, B4GALT4, NABP1, TMEM184A,
ZNHIT2, SRR, CSPP1, PHTF1, HMGXB4, USP3, WDR73, ZNF800, PAFAH1B2, RAD21, KCTD7, CDK18, ENSG00000227492, RPL28, DERL2, ERN1, AC100835.1, PASK, LINC01902, RAP2C, INPPL1, TSGA10, ENSG00000281126, DZANK1, CSAG4,
RBIS, MSANTD2, APTR, APIP, USP3-AS1, POLR3E, PCBP2, ENSG00000226864, KDSR, ENSG00000196096, PLEKHB1, BATF3, ITM2B, DCST2, RDH10, VTI1A, AC137630.3, MIR5707, TTC36-AS1, SLC35B3, THYN1, NTNG2, ARHGEF37, DNM2, KCTD16,
ENSG00000272195, MAML2, RPS14, LINC01322, TEX9, NMNAT3, ZNF280B, GPATCH2, RHNO1, SUN3, CNOT11, ENSG00000229291, AC114956.3, POMT1, HIC1, MXD1, ENSG00000230084, TRAM2-AS1, NHLRC1, KMT5B, MACF1, AL353747.2, MIR3663, CDC42, MOCS3,
TRIM24, DGCR8, PMPCA, JPX, IPO4, PGBD1, DPP8, AC096649.1, MSI2, NDUFA7, GTSE1-DT, CCDC9, GGA2, NUDT19, HNRNPK, DNMBP, PRKCA, KDM5A, AC073896.4, SNAP29, UGDH-AS1, KTI12, PRMT2IP, PFKFB4, RPL3,
SDF4, RTN4, YARS2, TBC1D32, KLHDC8B, XPO6, ENSG00000225650, NUDT7, MANBAL, CENPF, PFDN1, GDF15, ENSG00000279268, ZNF524, TIPRL, SYT7, OIP5-AS1, ENSG00000224321, KRAS, NALF2, TBC1D9, RN7SL774P, LRP4, LINC01843, MIR205HG,
ZNF384, ANTKMT, DNAJC27, SGPL1, AC069185.1, ARL6, SH2D7, CAMSAP2, RBM15B, MRPS10, SLF1, CKAP2L, PIGO, DIAPH3, SOX18, CSGALNACT2, SEC24A, AC087289.2, TAF8, TMEM74, FNBP1, ZBTB37, TMEM38B, ENSG00000267084, ZNF75D,
ASB7, ZNF529-AS1, PMPCB, AC068580.1, EXOSC7, PPP1CA, ENSG00000237436, HINFP, ACLY, APOBEC3G, CFAP68, ANP32A, CCRL2, MIR548AL, ENSG00000262810, AC133919.2, ZFHX3-AS1, FLII, CUEDC2, E2F4, KCNIP2-AS1, TNKS, SCNN1G, C11orf98, MOB1A,
TSLIG1, NOL11, KLHDC1, SMARCE1, ZNF143-AS1, LSM14A, MRPL10, ERICH6-AS1, EPHA2, TMEM39A, C4orf33, WHAMM, MOV10L1, PXK, ENSG00000228393, YPEL3, GLIPR1L1, LRRC1, AL355490.2, HMG20B, F2RL1, ENSG00000258465, ZDHHC21, DEK, AL449266.1,
NSUN3, UBE2V1P4, ENSG00000226853, GSKIP, MTR, SART3, CACNB1, ATP6V0D1, RPL18P4, SLC16A5, MBD3, SFXN3, TMEM101, RWDD3, AAGAB, ENSG00000283619, CRIP1, ZER1, SLC43A1, ADAP1, TRIP13, ENSG00000243243, NSMCE3, ZSCAN25, NSD2,
GSN, MOAP1, C14orf93, WDR26, LPAR6, SFPQ, HIP1, NR2C2, ENSG00000261439, LPGAT1-AS1, ZDHHC14, ENSG00000262583, HAR1B, ENSG00000273154, PSMA1, PPP1CB, HMGA2, ENSG00000267322, ATF6, MATK, ONECUT1, MIR762HG, LDAH, PCNX4, SNHG29,
SDHAF2, C1QTNF1, KIF2A, CLK3, DBNL, SLC35B1, RN7SKP130, ENSG00000229922, SECTM1, HEXIM2, BOD1L1, EPIC1, ERCC4, ACP2, RTTN, GPR137, AP000692.2, ENSG00000255439, PRMT7, IFTAP, ENSG00000269388, NRM, CIAO2A, SMARCC2, SLC25A1,
FAF2, PPT2, GCC2, IL40, GHDC, GAS5, RGCC, BBC3, TTF1, NR0B2, ENSG00000235214, SLC22A15, ZNF148, ZNF501, DLL4, ZNF691, SEPTIN7-DT, XPNPEP1, ENSG00000275406, LOC100130612, VCL, ENSG00000259347, RN7SKP114, SH2D3C, ENSG00000277112,
THOC2, FARSA, ENSG00000272969, VANGL2, RBM33-DT, ENSG00000273217, ASPDH, DNASE1L3, KPNA6, TRUB2, CSNK1E, TMUB1, LIN7B, F7, ENSG00000229048, POM121C, RNVU1-14, CMTR1, LTV1, MPDU1-AS1, ZNF599, AC103952.1, ENSG00000253445, AC010271.2, AP5Z1,
MBD5, SIN3A, FDPS, ENSG00000261067, RAB3IP, PTPN13, NCDN, ENSG00000283635, C2orf72, ENSG00000274922, CGGBP1, PDE11A, SWT1, FASTKD4, ENSG00000258256, ENSG00000274605, SEC62, CFL2, ZNF140, LINC00929, FBXO5, STX3, PTK7, ACBD3, TXNL4B,
ASGR2, ASB16-AS1, MAPDA, SPHK2, ELP5, PARD6A, SLC35E2B, TOR3A, CDC34, TOB1, CTBS, TMEM72-AS1, PIK3CA-DT, LOC100507250, MKRN3, AC063962.1, CHD9NB, GABPA, RNF128, SNX18, GSE1, DENND1B, PAXIP1, BYSL, ENSG00000232202,
DPPA4, ENSG00000248235, TIMM22, ZNF557, RBM17, LINC02068, GNA15-DT, SPTBN2, ACER2, WHRN, CDC42SE1, FRAT1, CCDC169-SOHLH2, MPZL2, SETD2, CTNNBL1, HSPD1, HERC4, BLOC1S4, ADSS2, LSM6, SLC38A2, FBLL1, GCC1, ACE2,
HPS5, HEY2-AS1, MIR191, TMEM115, IRF7, FAM187A, SMG1P1, PPIF, ZNF576, IQSEC3, FXYD6, GLYR1, RN7SKP92, CPD, ZC3H7A, ZNF512, FGFR1OP2, ENSG00000267986, MYPOP, RABL2A, GBP6, COQ4, AL137071.1, ENSG00000260249, LRRK1,
ENSG00000256742, C4BPA, TRAF4, AC106799.1, ENSG00000256861, SLC16A13, LOC100505985, TGFBR1, TBCK, TRIM32, AC133919.1, ANKRD22, VPS35, DCAF1, WDR11, LOC101927344, EOLA1, HBZP1, LFNG, LACTB2-AS1, EOGT, TGFBRAP1, TEX19, HHEX, CDC123,
ZNF79, ESS2, CDA, AP003501.1, FIS1, IRX3, MTHFSD, ATP5F1B, UQCRQ, ABLIM2, MIR549A, WDR83OS, ACY1, LOC124900352, HBQ1, PATL1-DT, HSPA1B, ENSG00000249572, TMEM69, MED11, SNORD100, AC108488.2, RBMX, COLGALT1, SMARCAL1,
CASTOR3P, RPL7L1, CNST, MAPK8IP2, RBM10, ALKBH6, LIG1, CTPS2, MTREX, LINC01191, C9orf78, PIK3CA, MIR4734, KPNA2, MIR924HG, EDC4, LOC100652967, OTUD3, ALYREF, AL357140.2, LINC01258, AGMAT, YIPF7, PLAG1, TMCC2,
ENSG00000264057, ENSG00000197670, SPTY2D1, SKP2, EXOG, BCL2L11, ENSG00000213234, ANKHD1-DT, FAM86FP, COX18, NSUN6, GADD45GIP1, THRB, NELFE, DDX55, PHLPP1, CASP9, ERCC8, MRPL2, TRIAP1, CD63-AS1, HMBOX1, LYRM2, MAIP1, DENND4C,
IQGAP3, NAPEPLD, SNORA26, ENSG00000258529, ZNF497, LIMS1, GK, TMEM242, MCM8, ENSG00000261574, ENSG00000186448, PTBP3, HELZ2, MAPK3, AC092944.1, IGLVV-66, ENSG00000271538, ADGRB3, NGDN, ZFAND5, BMS1P4-AGAP5, GSPT1, MEGF9, LINC00574, EXOSC1,
SAT1-DT, CGB1, ENSG00000231170, ANO10, ARMCX5, COQ5, MORF4L1, TPP1, ZRANB2-DT, ACTBL2, EEF2KMT, MPV17L2, ENSG00000230955, VPS13D, POC1A, COG7, ADK, AMDHD1, CLTB, AL365356.4, RABGEF1, LOC124900193, LINC00662, ZNF211, VAPA,
ORC6, ENSG00000249494, ENSG00000253603, GFUS, MIR4727, SP5, SOX9, SEC61G-DT, AC010913.1, ENSG00000230521, STIP1, PACSIN2, IL1RN, ZNF502, STUB1, CNTLN, ENSG00000231822, ZNF223, CRY1, CREBZF, LEAP2, MLF2, TRAV26-1, SMIM14, ALG5,
ENSG00000130703, PRPF40A, R3HCC1L, RTN4R, MAX-AS1, CARD14, RAB21, RBAK-RBAKDN, RC3H1-DT, GAS2, NTAQ1, NABP2, CCDC97, TSPYL4, NSG2, TGOLN2, DPH1, AC010997.3, TJP1, ENSG00000224260, ANAPC1, SNAPC2, TMEM45A, C10orf95-AS1, ENSG00000268080,
PRPF4, SGK1, ZNF321P, RAD51, EXO1, MRGBP, C15orf40, STON2, MTERF4, ENSG00000257355, LINC01426, AC084018.2, SCAANT1, SIDT1, ITGB1, TAB3, SHPK, BMAL1, EXOC3L1, ENSG00000271855, CLCN3, PFKFB3, GFPT1, LINC02615, TTLL11,
TXNDC17, LSM12, CERS5, MIEN1, PPP2R5D, COA6-AS1, HADHB, ANKS1A, GSTA4, CLASP1, TRIM41, AL513211.1, RBBP6, PET100, FMNL3, UTP25, ENSG00000152926, AC015802.5, SPATA41, SCGB2A2, IMP3, PPIL3, ATXN1L, KAT7, SDCBP,
PDS5A, ENSG00000254333, ENSG00000186854, RBM48, TSG101, RBM5, OASL, RPL22P19, ENSG00000270299, ENSG00000261002, RPAP3, TP53TG5, LETMD1, MARCHF9, MIR4482, FOXJ3, TTLL1, PGP, MEF2A, ENSG00000230091, FBXO10, BRCC3, PDHB, SPRED1, LACTBL1,
ATG9A, PARK7, C4orf46, SLC2A3, CCDC194, STK38, PPM1F, DNMT1, KIF20A, MGAT4A, ENSG00000272562, AC016257.1, SHMT2, GMFB, ZC3H11A, TXNRD2, CCDC88B, RNU5F-1, CHERP, KNTC1, NDUFB10, MISO1, GPR39, COMMD3-BMI1, TMEM267,
STAP2, TXN, LIAT1, ZNF507, RGS2, TMEM82, GRIN2C, ENSG00000236008, SRPRB, ARMH2, ENSG00000267750, GPR108, ENSG00000270024, PRORSD1P, GPS2, ENSG00000248993, COMMD6, PDE4C, PDCD6IPP2, MRPL35, NAT9, NOL12, CA11, LYPLA2, USP25,
FAM229B, AC017100.1, EIF4A3, INTS6, CCNB1, LOC124904917, DCAKD, CARHSP1-DT, LINC01558, C19orf73, DAAM1, EGR2, ENSG00000279806, AL627171.1, RUVBL1, ENKD1, RASD1, CDH1, ENSG00000276019, COPS7A, ZNF350, CREB3, FEM1B, ZNF395, TMT1B,
IRF2, ENSG00000226659, MRRF, FLYWCH1, EGLN1, AKR1A1, TBX10, BX255923.1, ACADSB, ENSG00000272192, HPS1, ENSG00000184220, UBQLN1-AS1, ENSG00000255533, ARHGAP26, SAMD8, ZNF790, SOWAHC, SLCO2B1, SEC61G, DRG2, HNRNPF, MECOM, SP1, CAV1,
TRAPPC12, DFFA, CIAO1, LEO1, SCGB2B2, TRAPPC2L, PHYHIPL, C22orf23, AC010761.5, TDRKH, SCARNA17, ENSG00000283245, AL360012.1, AC126696.1, ENSG00000283580, ENSG00000268107, HSPA4, NEU1, UBE2K, MRM2, CUX1, ANAPC7, ZNF692-DT, QRICH1, CGN,
LINC00886, AL591845.1, LENG1, PEX39, PXN, PML, ECHS1, AL139412.1, RPGR, C9orf40, ECI2, TP53INP2, UTP6, ACVR1, MBLAC2, ARL4A, HLA-L, RNF144B, ENSG00000266969, PLPP7, NFE2L3, SSNA1, POLD1, ZNF766, CCND3,
ARL16, TGM5, ZBTB26, OTUD6B-AS1, TRIM46, ENSG00000272524, SEC22B, RALGAPB, ENSG00000259943, PUS10, MTHFD2, ZNF691-DT, ENSG00000278050, GCLM, RPL27, UBE2F-SCLY, NACA4P, LOC101929408, ENSG00000280032, VWA5B2, SYDE2, ENSG00000234678, AC135050.5, TMBIM4, ENSG00000249085,
NFKBIZ, SPATA24, MTF1, ABTB3, SEMA4F, ENSG00000169093, XXYLT1, WDR36, ENSG00000226900, WDR11-DT, ENSG00000273179, LINC02609, UCHL5, MAPK6-DT, SGMS1, SLC18B1, TCF25, CLN8-AS1, MTF2, ZNF549, CCL20, COL27A1, RBM33, MFF, TMEM129
